Organism: Homo sapiens
Source: Enrichr library ENCODE TF ChIP-seq 2015
Set type: target genes near binding peaks of a transcription factor in ChIP experiments
Resource: http://genome.ucsc.edu/ENCODE/downloads.html

Genes (2066):
OXSM, SLC35A3, ZFAT, PDCD11, PDHB, SELENOS, PIK3R3, CR2, DENND6A, TDRKH, LAMP1, USP31, MVK, PRPF19, PUS7, SNX8, TIMM21, VRK2, SREBF1, SMYD2, CCND1, RAB21, KIF23, PQBP1, ARF6,
TXN, INO80E, CENPF, COX18, SEPHS2, OLA1, UBE2D4, DIS3, POLR2K, LOC84856, FBXW8, SNORA14A, PYGB, POLR2I, RNF8, ARF4, RPS6KA5, TPK1, NAPA, EIF3D, BYSL, TMEM222, GEMIN8, DLEU1, CCDC86,
HILPDA, ELMOD2, ATAD2, DHCR7, MGRN1, ESF1, PBRM1, ACCS, LONP1, SELENOH, ZP3, HNRNPA1, CHRM4, LSM4, EIF1AD, TRAPPC10, GEMIN8P4, BLOC1S3, ACACA, LIG3, ERI1, COMMD10, UTP3, YRDC, PRIM1,
EXOSC9, EDF1, RBBP4, INO80, QTRT2, BLOC1S6, TIMM8A, SYP, ENAH, MRPL15, MISO1, CHCHD10, ATG12, EXOSC5, PURG, ANKRA2, CRBN, CASP8, SLC3A2, CHCHD6, ACAD9, SFXN2, CBLC, ASTE1, SAYSD1,
PODXL2, MAP3K21, TENT5A, CEBPZ, NGLY1, TXNL4A, ALDH4A1, PDCD6, HNRNPF, HOXC13, GBA1LP, HDHD5-AS1, DHX33, MCM8, SETD6, AMDHD2, THOC2, APEH, H6PD, URB1, ROR1, FAM174C, SAE1, PPM1G, TFB1M,
WDR35, BANF1, SNRPD1, HSF2, IDH3G, SLC29A3, MARCHF6, QSOX2, ZNF7, SLC6A17, DHX37, ASPH, TRIP4, ANKRD37, CNDP2, MGC14436, AKAP10, C19orf53, KIAA1328, URGCP, ZNF551, REXO4, RNF115, THADA, AURKB,
RBM26-AS1, WDR4, FAABTP, TCF25, KTN1, NUDT5, ZNHIT6, CXorf58, HOOK1, SLC25A51, MIS18BP1, APBB3, VRK1, ZCCHC7, GOLT1A, LOC253039, ZNF410, ENTREP1, SPTY2D1, FOXD1, BUD13, DTWD1, CAMLG, CLPP, GAR1,
DUS2, CDS1, EMX1, ELAC1, RALGDS, TCHP, MPHOSPH6, XXYLT1, ABCC4, RSAD1, NT5DC3, RIBC2, PI4KA, UGGT2, COMMD2, EFCAB14, VCF2, TBK1, PPAN, NUP50, NUP155, ARHGAP42, JMY, SNHG1, HTR3A,
TM2D1, ANXA2R, POP1, UBA6-DT, PDK3, RAD51C, PPP2R3B, FRG1, EBNA1BP2, SNRPA, PSMD7, MCCC1, POGK, HLF, REXO2, MTMR2, UBE2V2, SLC33A1, RPL39, MFAP3, NXPE3, CPNE3, LAD1, MIDN, ARG2,
MIR4754, LETMD1, LOC100506810, SLC7A5P2, MIR4453HG, NCOA5, EOGT, RPL23, LOC401397, LOC146336, OTUB2, DIXDC1, NFIA, PINX1, FBXO30, OGT, TSNAX-DISC1, ERCC5, ERMARD, SPRYD4, RAPGEF3, M1AP, CD164, CHCHD4, POLR1F,
ENO1-AS1, SNX15, GPS2, ME1, GTF3C3, DDX21, SLC30A5, HSPE1-MOB4, APPL1, PGD, DPH2, MIR3175, GTF2A1, FBXW2, MAPK6, ATP5F1E, AHI1-DT, UBE3C, FAAH, OPA1, LOC100505549, RNF2, GLRX5, TBCEL, DEPDC7,
PGP, SLC9A3-OT1, LACTB2, LIN54, GADD45GIP1, LNPEP, AGPS, ZNF706, TSNAX, GET4, SRP19, BTN3A2, PWP2, ELOVL3, CLP1, UCHL3, CDKL3, U2AF1, ZNF767P, TSGA10, TRMT1, G6PC3, PSMD14, PGK1, ITGA6,
SMG1, DHX35, SOWAHC, IDUA, UQCC6, TRIAP1, EBAG9, ERCC6, TAF13, CENPE, USP2, SSH1, ALG8, RNF44, MIR4741, DHDDS, COPS7A, ZBTB24, WDHD1, C6orf52, MFSD12, GTPBP8, TRIM44, ERCC6L, IFT140,
ZNF195, DTD2, PPIH, TAF12, NSUN6, SPATA24, EZH1, ETS2, CAGE1, ATP6V0A1, ATIC, TCAIM, PUF60, SEPTIN11, KTN1-AS1, KDM4C, ADAT1, PPP2R3C, MXD3, LOC652276, TLE6, LNX1, VMP1, MRPL3, SUMF1,
KDM5A, THAP7, LRRC61, SNORD68, ABT1, ZNF121, NDUFB9, LOC100499227, SLC12A2-DT, STXBP2, GPALPP1, PDP1, SAR1B, HCN3, DCTN5, LOC100129794, UNC13A, CDKN1C, SLC25A15, TJP1, GTPBP4, LENG9, LARP1B, ZMAT1, BCL7B,
ATP5PB, CASP2, EMG1, ADAR, PGBD2, GDAP2, LOH12CR2, KNOP1, RPL14, TMEM68, CKLF-CMTM1, TRIM33, GXYLT1, SF3B1, DCPH1, ZNF749, STMP1, ESCO1, PNPLA7, UBQLN1, GJA3, COX10, PUM3, ZNF460, CEP63,
SGSM1, HIVEP3, UBE2F-SCLY, GLOD4, LOC144486, RPL34, NUP42, COIL, PSME4, DOP1A, MIR4453, OSMR, ANAPC13, DCTPP1, E2F7, AATF, PLEKHJ1, RNASEK-C17orf49, CCDC77, ASPSCR1, RHEBL1, TKFC, SLC12A9, HPD, DDB1,
LZTFL1, SEC24A, UBA3, SECISBP2, AFF4, MED11, SMC5, NCBP2, IMP3, LOC100506714, PSEN2, COG8, C19orf48P, TIMM10, CGREF1, SRRD, MIR320A, RCCD1, TMEM106B, NOL8, PPT1, TSEN54, FAM43A, PTRH2, AP1AR,
RPL37, POLA1, RLIG1, FBF1, RARS2, FASTKD4, TBC1D12, FOXK1, RMI1, C10orf88, SMDT1, PHLDA2, ZNF783, WDR89, ARB2A, GFPT1, PAM16, PTCD2, CARS2, HSD11B2, COPS6, CDK5RAP3, BKGD, PAWR, TAF5L,
RPL31, LOC100499466, KICS2, TOMM22, SLC18B1, IVNS1ABP, SNF8, EML4, SPNS1, RPRD1A, PET117, RMDN3, HOXD8, VPS16, PRICKLE3, RAB33B, SP5, SLC12A8, ATG3, SMIM12, RAMAC, RNF32, TRAF3IP2-AS1, ERGIC2, DYNC2I2,
SNAP29, AASDH, UMPS, SDAD1, DTNBP1, SCAI, FASN, FANCB, POLR3C, LUC7L3, ERLIN2, KCTD11, PNO1, RPL5, SMC1B, RNF145, ARMCX5-GPRASP2, EBPL, TIMM17B, UGGT1, RPL35, RAN, ATG14, NDOR1, AP3M2,
EPOP, DDX41, ZMPSTE24, ATP2A2, PAXBP1, SMPD2, ECHDC1, RBFA, PPIL1, TMEM43, DCAF16, ARHGAP40, RPL24, TEX10, PROSER1, IFT38, RRP1B, AXIN2, ACOT7, ZNF202, DNA2, MAPK1, ZNF843, MIR4449, SMIM26,
PAIP2, SLC36A4, NEMP2, ABLIM3, AREL1, PHB2, HNRNPK, RXYLT1, SUPT5H, THAP9, STX18, HSPA4, MCIDAS, ZNF280C, DDX19A, ISOC1, ACSM3, RAD23A, MIR4707, TYMSOS, PLK1, RNF130, EMC2, TARS3, ISG20,
CTR9, AP3D1, RBM18, CDC73, DYM, TRMT61B, HAUS4, GSR, ITPKA, TTLL4, HNRNPDL, RIOK2, NEK11, HTATIP2, YIPF3, ACOT9, LUC7L, WDR53, TNFRSF10D, ARSK, FGFR2, NOL6, TEF, MNX1-AS1, DCAF17,
TRIM59, TSPAN13, ARPC5L, LATS2, CABIN1, TNFRSF10A-DT, PAN3-AS1, BPNT2, TRAPPC8, STX4, CCNB1, SF3A3, RNASEH1-DT, STEAP2, USPL1, GGA1, LIME1, FUS, SLC39A8, PRELID2, CDK4, CAPZA2, TRAPPC12, BRME1, PARP4,
MIEF1, SMYD5, RNASEH1, DCLRE1C, NHLRC3, CEP83, WDR77, AAGAB, DNAAF4-CCPG1, LOC387647, TSLIG3A, PXK, CHMP3, FLAD1, RPUSD2, PIGP, MIR3939, LOC100507250, LOC152217, SIRAL1, KIAA1143, RPL18, MIR762, SNRPC, ZNF3,
IFT81, WDR3, GAS2L3, OSGEP, PDLIM1, PHF20, MGAT2, CYB561, PLAAT3, ZNRF2, LOC100507300, NUS1, EP400P1, NARS2, C1orf53, LRRC8D, GFM1, MRPL30, CDC50A, PDK1, ZNF83, SLC7A2, HARS2, TOMM20L, MFAP3L,
PRELID3A, RITA1, LOC338739, TEX30, PYCR1, MIR4521, ZNF451, SLC20A2, CCT5, CEP120, SH3GL1, EXPH5, SIRT1, RABEPK, PTER, FAM234A, RNF32-DT, CABLES1, RAD1, NLE1, NUDT19, INTS1, GTF2H3, ANGEL1, BOK-AS1,
RAB27B, TOMM20, MIR3178, SMAD5, DCAF1, SASS6, DPH7, RFC3, RBM4, DCP1B, MRTO4, PRPF18, RAD50, PIP4P1, LRRC8B, ANAPC1, SASH1, DRG2, RPL23A, TNFRSF10A, LOC284440, AVPI1, SLBP, GUF1, ZNF146,
GOLGA5, SNHG20, DAPK1, FNIP1, ANKRD40, QDPR, PHKG2, STXBP3, TRMT2A, CCDC191, ZNF248, SPOUT1, E2F5, CDC123, DCAF10, AKR1A1, MECR, CCDC122, RIMOC1, NADK2, POLR1A, TFDP2, ZNF607, AIP, SUPV3L1,
MTIF2, GGACT, MTRR, NAA10, MFSD1, BORCS5, AKR1E2, ZKSCAN8, RGS6, CCNT1, EMC7, DPP7, TIMM44, TTC21B, CKAP2L, PSMC4, TMEM185B, FLCN, VTA1, TUBGCP4, YPEL1, EEFSEC, TMPRSS4, ESYT2, RPL36A,
MIPEP, CHST12, LOC283922, MIR4519, VAC14, GNL2, ZNF41, GK, RMP64, GUSBP11, CLTB, MED18, CENPU, LOC100288842, NRF1, ATRIP, ZFP36L2, STARD9, FTSJ1, SIL1, CC2D1A, GABPB1-IT1, SRM, THAP7-AS1, C3orf80,
RPS23, YPEL5, ANKRD22, TOMM34, TXNDC16, RTL8A, MARVELD2, TMA16, CEBPA, SERPINB1, TOB2P1, SLC38A6, ATF6, GRK4, GABPB2, CTSC, ANLN, DMAC2L, NDUFAF4, CRLS1, LRR1, POLR3H, SLC25A33, LOC100505783, SUGT1,
PACRGL, ZWILCH, DDX20, ZNF326, USP53, CPE, GCFC2, CCT3, PISD, MIR1915, GPC3, ALDH1B1, RUVBL1, CLCC1, MIR4683, ANXA4, AK2, ANAPC16, SLC9B1, NUP107, DTYMK, LOC100302401, RPL36A-HNRNPH2, DRC4, RANGAP1,
PITPNA, MCTS2, MSL3B, STARD8, TINF2, ATOH1, GTF2F2, ZNF527, PDF, B3GNT3, RABL2B, ANAPC11, MARS1, POFUT3, LOC80054, CD320, PDE12, RMDN1, N4BP2, CORO7-PAM16, EIF3E, SLC35D4, RPS15A, BTAF1, ZNF280D,
CAPN7, NRAS, SLC37A4, CFAP298, NUDT15, TIMM17A, TTC27, C2CD4A, TTI1, POGLUT1, DDX51, TBC1D20, ADORA2B, MATR3, RPL38, XKR8, CKAP5, HPS4, RBM28, NCAPG, TTPA, CFAP57, PSMG1, E2F1, NUDT9,
EEA1, SMC3, ZNF815P, KLF5, TFDP1, LOC100134713, LOC389247, NEK3, CCN3, REPIN1, SP140L, LAMTOR5, SNHG8, CKLF, SYNE4, STAT1, ZFAND4, MET, HADH, TTLL11, RPL7L1, TDG, ABCA1, TM9SF4, THUMPD2,
PWWP3B, FITM2, EIF3H, PLD6, ELP2, PSMD5, UBAP2L, INKA2, FAM227B, SEPTIN10, IRAK1BP1, ZNF142, SKA3, SENP6, FANCA, RRP15, TATDN2, BCS1L, DIAPH2, TBCB, SCFD2, HSP90AB1, RPL7A, RPS13, RNU4ATAC,
SUSD6, AKAP9, TADA2A, ATP6V1C1, UBL5, SLX9, ABCF2, LAP3, FARSB, EPB41L5, TMEM248, TMX3, WASHC4, NUCLEOLIN, GMFB, SMARCA4, MTERF4, LARS1, FMC1, TOMM5, METAP1D, GON4L, FAM114A2, TM7SF3, CIMIP2C,
USP37, VDR, HSP90AA1, DNAJC8, HEMK2, SMCR8, NAT10, CIMIP6, NECAP2, EIF3J, MON1A, XRN2, AKAP7, EDN1, SRD5A1, EML5, OBI1, CISD2, C9orf43, NANS, NUP98, SEH1L, MYBBP1A, AIRIM, GOPC,
LAMTOR2, PNMA1, ADAMTS6, ADGRA3, UBA1, THOC1, MDN1, TMEM97, XYLB, LOC100288846, SKIC8, SLC25A40, BMP4, DBF4, CCAR1, PLIN2, COA4, DDX59, HNRNPUL1, PIAS1, ANTKMT, GIN1, LMCD1, UBA52, RPSA,
ATP6V0D1, SETD7, TMEM268, UBA2, RABGGTA, MOSPD2, CAV2, DPY19L3, KLHL21, HDIP1, YIPF1, SETD4, RHOV, EBLN3P, LOC100507266, HSPE1, FDX2, TAOK2, KIF15, GUSB, PAFAH1B3, MTR, SNAI1, ICE2, VKORC1L1,
TCERG1, DNAJC12, LYRM4, ANKRD49, AP4M1, RNASEK, NANP, UBE2D3, CDC16, BMP8B, NME1, ABRAXAS1, TRIM37, SETDB1, POLR3A, MCEE, AP1S2, LOC100507373, TCEA1, LOC100507401, SNX5, TRUB2, ZNF239, PUSL1, GOLIM4,
LOC645212, SCARNA2, LOC100129196, SPHK2, IQCH, ULK3, MRM1, SYCE2, UBE2F, CDK5RAP2, ZNF33B, MLF1, MAP7, ZNF33A, RFT1, STEEP1, PDCD2L, KRR1, ZFP91, LYPLAL1, P4HA3, SLC25A32, ZNF354B, UTP14A, PALB2,
HERC4, FBXO32, RASSF6, TTC23, HTATSF1, TRPV3, CLK2, LMLN, TBCE, TBC1D9, UTP25, VPS13C, SMIM20, TSFM, AGL, UTP4, TMEM14C, SNHG7, RASGRP1, SMAGP, PMS2, PLEKHN1, FMNL3, RBM43, AARS2,
TERT, HUS1, GINS1, UTP23, SRSF6, CCDC102B, SIGMAR1, FLT3, VPS26C, RWDD2B, POLR2M, C1QBP, GATC, GNPNAT1, HNRNPA1P10, COMMD9, CDK20, TGS1, POLE2, TRMT10C, RGS16, LOC100133957, CD55, CTSH, SOCS4,
COX16, POLB, PARN, PIF1, TMEM259, HLTF, PSMA5, ACOXL, SNX19, CCT2, MAP2K2, C19orf73, STAT6, PRMT7, DOCK11, GPN3, LTO1, B3GAT3, KIAA1958, EPCIP-AS1, FAM120C, RGCC, PTDSS1, DNAH14, SLC7A5,
DNAAF10, MPHOSPH10, HSF1, LRPPRC, CNOT6, PHB1, C1QL1, ALKBH2, DLST, BIRC5, SLC25A13, COQ4, MGME1, CMSS1, XK, LRRCC1, NAA50, PSME3, MCCC2, PTBP1, SMIM14, FANCI, PCYOX1L, UBE2D2, PDS5A,
TBC1D25, KIF2A, FTCDNL1, NIPSNAP2, EIF2B1, HEXA, TRMT6, ATP6V1B2, ZNF496, SACK1D, MINDY2, POLR3D, METTL1, AP3S1, YKT6, CITED2, RANBP1, GOLT1B, RPGRIP1L, DHRS12, CD24, PMVK, BLZF1, CFDP1, RSL1D1,
RPL36AL, IKBKB, ZNF283, GPATCH4, OTULIN, SMAD1, LOC100288428, AP4B1, MRE11, CCDC163, SDR39U1, SLC39A6, FANCD2, RANBP2, CDKN2C, CNTD1, SLC25A46, ZNF438, GARS1, POLR2L, ZFR, NME1-NME2, TIGD1, GEMIN6, KCNC4,
SURF6, C1orf226, ZBED3, PLEK2, DEGS1, TESK2, SOCS1, EMC1, BTG3, ANKS3, KCTD3, ZNF148, HEATR1, IGF2R, RAD9B, SYDE2, INTS8, PTPRS, DEPDC5, RAB17, ORC2, KLHL35, CBFA2T2, GBX2, ATP1A1-AS1,
CCN1, PRDX2, TSTD2, RMND1, RMC1, RPAIN, CDIP1, NUP35, UBA6, OSBPL1A, SIRT5, LOC100507053, ANAPC10, SLC35A5, MEAF6, TMEM116, HIGD2A, PPAN-P2RY11, MICAL2, NOM1, FCF1, LOC286467, SAMM50, NFE2L1, CCDC51,
LOC643723, ADGRG6, CABP1, HEXA-AS1, SNRPE, RNMT, SOD1, NOC3L, GNL3, DCAF11, KATNA1, EEF1E1-BLOC1S5, SPAG4, RNF166, GLUD1, MTF2, MTERF1, BIRC3, ZFYVE27, XRCC5, TASOR2, DDX11, CLN6, ESRP2, ADAT2,
SYK, ANKEF1, ZNF594, UTP20, CLCN5, DHRS13, LOC402160, AHI1, RPA2, EVA1C, IL4I1, ETF1, ATF7IP, SFT2D2, RPLP0, PYGL, MITD1, ZHX2, METTL13, RCC2, RFNG, TEX22, ADPRM, PLPP1, VPS35L,
CST6, NUP54, PUM1, ATP6V1D, PCNA-AS1, HNRNPA3, MTHFD1, IER5, THOC5, METTL26, RASAL2, TCFL5, HNRNPA1L2, POLR1C, LIPT1, PPIA, KIF27, SGTA, MCOLN1, CAMKK1, PRMT3, PRDX4, HPF1, TBC1D5, COMMD3,
LRRC1, FKBP4, RPIA, PEDS1-UBE2V1, ARHGEF39, ZC3H10, NSUN5, HES1, CCNJ, ILF3, ARIH2OS, CCDC107, AEBP2, CADPS2, ZNF485, PARK7, PDIA4, FH, STAG3, ATL3, SH2D4A, ZNF544, MIR2277, PGAM5, GAS5,
STAMBPL1, ITPR1, AGPAT5, DNPH1, LOC93622, RIDA, MFAP1, RPS8, MRPS25, LOC100128640, DHX15, TMEM144, UBE2S, COX20, KPNA2, TRMT13, STEAP1B, SYPL2, TAF6L, LOC100506660, BCKDHA, LOC100131691, TXLNA, MIR564, GTF2B,
GNPDA2, TMEM203, BTN3A1, UTP11, UBFD1, DDX46, MARS2, CEP131, ZNF621, NUF2, USH1G, EIF2B5, C1QTNF2, ADH5, TAB1, CYP2J2, CLUH, RFESD, M6PR, FANCF, LOC647979, SLC25A30, UFSP2, PKD2, GTPBP10,
SNHG15, UTP15, LINC01547, KDSR, SFXN4, TASOR, MTPAP, PFKFB3, SEC31A, MMS19, TOP3A, MAD2L1BP, PIBF1, CFAP20, LOC100507299, ZNF507, SNAPC5, HARS1, MAGOHB, PWP1, C15orf61, NUP62, LINC00511, NDFIP2, ZBTB49,
COMMD3-BMI1, UBE3D, LEKR1, RPS6, LAMC3, CCDC15, NUDCD3, HSPH1, VPS36, SHQ1, SPOP, DNAJC11, SF3B3, LHX2, HOMER1, HLCS, RPL21, UQCC1, URB1-DT, NUP205, BOLA1, NOP14, RNASEH2A, CNOT10, RAD9A,
GTF3C6, DTD1, LOC145783, MCM2, FTO, C3orf52, WTAP, ZNF37A, PHOSPHO2, TMEM167B, OAF, GPCPD1, IMPACT, NUP88, TMED1, DANCR, AIMP2, NDUFAF5, NUDT6, NUB1, GYG1, VPS29, LAGE3, NME6, LOC284023,
TTLL7, POLE4, SQLE, FAN1, UBAP2, B4GALT1, MDH2, MSH2, SEMA6A, NUAK2, TOMM70, APEX1, COMMD6, DNAJC30, NECAP1, NEMP1, QTMAN, BRI3BP, ARL3, PPP4R2, ACBD7, DDX18, DEPDC1B, PANX1, CNNM4,
INTS10, PGBD4, STYXL1, FBXL17, EEF1E1, NAGA, SH2D5, IRX4, RPS3A, FASTKD3, MRPL1, SLC25A6, PRKAB1, ZSWIM7, CAAP1, CYRIB, GEMIN7, SLC30A6, METTL5, DNAJC9-AS1, TCF12, BCAS3, GASK1A, PCBP1-AS1, LOC100130691,
CCDC180, TAF4B, HIBADH, ZBTB35, TMEM147, ADSL, LINC00114, WEE1, BLTP2, ACY1, RFC1, VMA21, MAPDA, MRPS27, NACA, ZFAND5, DDX31, PCBD2, MTERF2, OSER1, FRAT2, MIMS1, IDH3B, EIF3M, SLC30A1,
YEATS4, NAMPT, REEP3, MARCHF8, ELF1, RPS20, P3H4, RDM1, RNU11, TIMM9, SCO1, MRPS31, NPNT, CHTF8, ZNHIT3, SMG7-AS1, WDR20, IKZF3, SIAH2, THUMPD3, FAM201A, MDM2, RNPS1, KAT6A, TMA7,
ERMP1, EIF2S1, RPUSD4, ZFP91-CNTF, FAM86C2P, THAP5, IL10RA, DPY30, PGAP2, EIF4EBP3, RPL35A, LTV1, MMACHC, CEP295, CREB3L4, TMEM70, HACD3, CCDC25, LYAR, PLK3, ARPP19, RAI14, SFSWAP, L2HGDH, GNL3L,
GRWD1, IL13RA1, SEPHS1, FAF1, LNP1, NSUN2, COA7, EME1, RMND5B, TSEN2, USP42, CEP55, PMPCA, TBCD, KLHL7, ASCC3, THEM4, LPAR3, LOC399815, BUD23, SLC35F3, IARS1, NUDT16L2P, CENPA, PPIL6,
FEM1C, LOC344967, RPRD1B, STARD7, ANKRD13A, BRD10, CCDC6, ATP5MK, MRPL16, SLC19A2, MAT1A, MMAA, GTF2H1, PEDS1, NOP58, ENY2, ANK2, ARL14EP, PEBP1, ZNF394, RPL10, NUFIP1, DUSP23, METTL21A, LOC285456,
TBC1D13, SPIN3, EEF1B2, PMM2, MMAB, SUPT3H, PPIE, LOC728752, SCAP, MIR212, SLC33A2, PEX5, LOC100499484, LOC100506804, SLC11A2, FAM124A, PBK, PSPH, LOC100506713, COA3, TMEM25, MRPS35, TTI2, SLC7A6OS, BARD1,
SURF4, RBM15B, STEAP1, LRIG3, ETFA, HIRIP3, HERC5, VPS18, SH3BP2, PAAF1, UBE2B, FRAT1, C7orf25, EXD2, ZNF30, POC5, GPR176, PSMD9, ARRDC2, TATDN1, PTGES3, TCEANC, FAM20B, CUTA, ZNF644,
SNHG4, PGM2, GTF3C4, RPS16, NR2C2AP, MPLKIP, ZNF566, YWHAE, RAB2A, VMA22, FHIP1A, DARS1, GGA2, CSTF2T, NOP56, ANKRD12, POLD2, PRORP, CPQ, RECQL, PPM1H, SEC14L1, ZFP62, SNHG10, TMED3,
LAMC1, MRM3, RPP40, TMEM186, TRIM14, APOO, ALYREF, SNORD55, CDON, EEF1AKMT3, LOC100499177, KCTD5, NOC4L, TTC3, RAB4A, MLXIP, CIAO3, NDUFAF7, COA6, ATR, TRMT5, DCK, MRPL40, RBBP8, NUP93,
MIRLET7A2, ZSCAN2, EARS2, SRFBP1, GPS1, NAGK, RPL4, MED22, KCNH4, SLC60A2, ORC3, TOP1, CCDC66, RPL21P28, AGGF1, TLN2, ZRANB3, NSMCE1, C2orf68, PRAF2, FAM216A, DNAJC3, PARP3, CPNE8, UBE2G2,
IL12A, GPRC5A, SLC27A2, CA13, TM9SF1, LINC00471, TBL1X, CORO7, C8orf82, OSTM1, HACE1, ABHD5, SLC37A2, SLC25A39, DNAJC1, CLIC4, KPNA5, C5orf15, GIPC1, RBM19, PRR14L, NME7, MRPL27, PDP2, MRPL42,
LTAP1, TIMM22, DHODH, TSTD1, E2F6, MIR4665, RHBDD1, PDCD6IP, IRS2, FAM76A, ZNF304, PCED1A, TMEM168, C9orf72, DPH1, KIAA1586, FAM24B, METTL3, CTU2, MAK16, COLGALT1, CFAP68, NFYB, THNSL1, PAK1IP1,
B4GALT4, NIFK, SGO1, BRWD1, TSN, DGUOK, MACROD2, FAM24B-CUZD1, CCT6A, IPO13, PHOSPHO2-KLHL23, DCPS, NHP2, LRRC58, ARX, TMEM177, ZNF292, PCNP, HMOX2, USP14, MRPS2, TMEM42, PTBP3, TMEM165, CRLF3,
PRPF3, PERP, CENPP, RFC4, TMEM192, DNAJB9, DCLRE1B, CLCN7, WARS2, CRIM1, AHCYL2, PER2, DNAJC9, SLC35F5, ACAT1, RPS11, POT1, CFAP210, LZTR1, HSPA9, DNAAF8, CSTF3, PER1, IFT56, RPF2,
RLIM, NFX1, NUDCD1, EIF4EBP2, FAM111B, GHDC, DPH5, LONP2, TRIM65, SYTL2, DDX1, PTPDC1, SYT5, USP4, LARP4, STARD3NL, UFSP1, DDX10, AMN1, HSF2BP, VTRNA2-1, SULT1A1, FAM221A, SKIC3, CCDC126,
RIOK1, RGS10, MMP15, TNPO2, LAS1L, NATD1, CAD, FOXRED2, ECE2, MRPS21, NARS1, RRP1, BCL7C, HERPUD2, COQ8A, NOP16, DIAPH1, ZC3HAV1L, EIF4E2, FAM3C, FAM13A, SLC39A1, DHX34, RNH1, TAF1D,
GPR180, MAP3K15, MRPS17, PTCD3, EIF3G, STX3, PNPT1, ERP29, SLC25A36, EPHX2, NCBP1, VCPKMT, MREG, RBM3, PON2, TRPM7, CUL9, SC5D, HNRNPR, WDR75, BABAM2, SLC25A43, DOK1, PLA2G4A, NUP58,
FRA10AC1, FCSK, DIMT1, SLC7A11, ZNF512B, ZDHHC23, JPH1, CSRP1, SGO2, BCAT2, LOC340544, RPL27, CFAP61, ALG3, TOR1A, SEC24D, MIGA1, LCMT2, NOP10, ADAMTS17, GM2A, ZNF593, SUGCT, RTF1, POLR1E,
MIR3676, XPO4, LOC150776, DHX40, KPNB1, SERGEF, RSL24D1, TRMO, MRPL44, NOL10, TMEM9B, TMEM14B, UXT, KCNK5, DDX54, ABCA3, EIF5A2, NCK1, NT5M, PC, APMAP, HPS3, C19orf25, QTRT1, TRMT61A,
SMCHD1, SERF2-C15ORF63, NOL7, ZNF684, G2E3, MRFAP1, LOC100859930, ZMAT3, DDX55, SLC2A8, EXOSC2, DNTTIP2, PDSS1, FABP5P3, UBAC1, DNLZ

Set: MAX HCT116 hg19
